# SIX1 (SIX homeobox 1)

Organism: Homo sapiens
Source: ChEA3 tissue library, heart
Content: genes co-expressed with the factor in samples of this tissue

Co-expressed genes (300):
MYL11, SMTNL1, CACNG1, CACNA1S, PPP1R27, PADI2, MYH2, ATP2A1, IGFN1, TMOD4, ITIH6, TNNC2, MYL1, MYH1, MYBPC2, AMPD1, TNNI2, PPDPFL, MYF6, NEB, CLCN1, RYR1, MYLK2, MYBPC1, ARPP21,
AGBL1, PRKAG3, LRRC30, LBX1, UCP3, STAC3, ART1, PFKFB1, CIMIP2B, NOS1, MYH3, SCN4A, CALML6, DUSP29, ATP2B2, ARX, TP63, SH2D1B, PRKCQ, SLC8A3, SLC36A2, RP11-390M11.1, MYH8, MYOZ1, KLHL40,
LRRC3B, UNC13C, RP11-259P15.4, FHL3, TMEM52, CHRND, SALL4P7, CHRNA10, CA3, SLAMF6P1, USP6, NEURL1, RP5-966M1.6, BOLL, TBX15, TNNT3, KRT18P62, RP11-46I8.4, PLCD4, KCNA7, FGF6, TMEM233, MYOZ3, ANKRD23, MSTN,
CASTOR3P, BIN1, ASB5, ADARB2, ADCY2, RP11-345K20.2, HNRNPA1P66, ALX4, DDIT4L, PA2G4P3, KIAA0408, FBP2, YIPF7, PHKA1P1, ANKRD39, MYH15, HSPA8P6, TNNT1, JPH1, DENND2C, RBM22P1, ATP1B4, AGMAT, RP11-730A19.5, PYGM,
SNRPGP4, CACNB1, PAX7, SLN, ITGB6, MYOT, STAG3, MFSD1P1, VGLL2, CASQ1, AF121897.4, BEST3, RP11-18B3.3, TRIM72, ZIC4, ACTN3, RHOBTB1, FAM181A, CDHR4, CNKSR1, HNRNPA1P70, CXCR6, MYOD1, MYF5, RP11-1042B17.2,
CDH20, AC096664.2, GBX1, SIX4, KERA, SERBP1P6, RPL18AP3, KRT42P, CLTCL1, MYOG, AQP4, RP5-1087E8.2, AC017028.1, RYR3, ELOCP33, PAX3, TSPYL6, CASTOR2, DIRAS2, PHKA1, KCNT1, RPL13AP5, ABLIM2, HDAC4, ATP1A4,
CHAD, CHRNB1, SLC38A4, CCR9, LSMEM1, CAPN3, KRTAP9-6, RP11-259G18.2, SDAD1P4, SYCP1, AC096949.1, AC069542.1, RPS2P46, CCNL2P1, KLHL41, SPATA31G1, KLHL33, RP11-497H16.5, APOL5, TMEM38A, PFKFB3, PDE4C, MYLK4, CTD-2540L5.9, CTRC,
DYRK1B, RPL21P122, AC013439.4, MAP2K6, ASB16, CMBL, CFAP100, RPS6P20, DEPTOR, MAMSTR, MSS51, KRT17P4, RP11-328L11.1, C14orf39, PCNT, HYAL4, TMCO2, RP11-5N19.3, IL12RB2, OR10AD1, FLT1P1, RPL18AP2, EN1, RP11-346I3.2, PSMD10P2,
AL354828.2, CNNM3, MEGF10, SHROOM2P1, RP11-64B16.2, MYOC, EGF, ANGPTL7, RP11-2I17.1, CTD-2265D6.2, AMPD3, AC004019.10, ITGAD, MSANTD1, PKNOX2, RASA4B, OSBPL6, RBM22P2, RP11-368J22.2, IGHVII-28-2, CTD-2146O16.1, RNF157, AC016712.1, KNOP1P4, RAPSN,
SYPL2, RP13-198D9.4, RP11-528A10.2, ASB4, TMEM14EP, KIAA1217, IQCN, AC073072.1, IL23R, MLXIP, IGHVII-44-3, COL4A3, RP11-1348G14.1, AL353898.1, RASA4, CSTL1, GTF2IP11, AC111200.2, FEM1A, KCNS3, MAPK12, CFAP107, AC074019.2, GDA, IAPP,
UNGP1, CDH18, DUSP13B, IGHVII-20-3, FAM184B, CTD-2651B20.5, UBAP1L, ASB12, GHR, USF3, GPD1, RP5-961K14.2, AC008914.1, CTB-134H23.3, DDX3P1, RP11-1023L17.2, BNIP3P37, FLYWCH1P1, CD22, LINGO4, RPS27P1, MEF2C, CLIP1, SETBP1, MRPS21P7,
RP11-486O13.5, AL132640.1, DMRT2, TERB1, SIM1, TRIM7, AC107081.1, IZUMO2, MAPT, AC004953.1, AC005086.1, AL645728.1, CTC-543D15.1, AC092933.4, ZBTB16, GPR82, GUSBP5, ZFHX4, RP3-340B19.5, DDN, KLHL34, RP11-392A14.9, MRLN, P2RX6, NT5C1A
